Relations of Homo sapiens SLC8A3 in MSigDB transcription factor motif sets, through Pathway Commons

SLC8A3 has its expression controlled by ESR1; GATA1; GATA2; GATA3; GATA4; LMO2; MAFG; MEF2A; MYOD1; NFE2L1; PTF1A; REPIN1; RFX1; RORA; SMAD1; TFAP4; TFCP2; ZEB1; ZNF384.